Organism: Homo sapiens
Source: Harmonizome dataset COMPARTMENTS Text-mining Protein Localization Evidence Scores
Set type: cellular component
Association: protein-cellular component associations from automated text-mining of biomedical literature
Measurement: association by text-mining

Genes (168):
BFSP2 SPX TSPO CYP26A1 YME1L1 ATP5PO DECR1 MGAM GPR152 TXN SAMHD1 DNAH8 UQCRFS1 FES SRP54 CELSR3 CLEC3A CLEC2B CLEC10A ATP5F1E RPE EFS CLPP FDXR CPA1
FBP1 SFTPA1 ARPP21 CPA2 CDS2 SCARA3 MOSPD3 RPIA LAP3 CDSN SOD2 TGM1 CLPS CARS1 CDIPT SMPX CFH SPMAP2 ATP5PF OVGP1 AP2B1 RNH1 MDH1 PECR JTB
SMAD4 RBSN CTU1 ARHGEF19 YJU2B ATP12A ATP4A ATP11A LARS2 MDH2 PLA2G1B DHX9 APC2 IMPACT HOXC6 CGA CACNB4 CAT NOL9 NVL NPDC1 ZBTB17 FECH NFYB ZNF197
CPE AIP SRI PGS1 GUSB LRRC25 CYP4B1 PGAP3 SKIC2 NFYA DYNLL1 NETO2 UGP2 GLDC CSNK2A1 NBPF10 CA1 DRAP1 DCLRE1C AKTIP PIF1 AP2S1 PDXP KLHL27 HAO1
HAO2 GAPDH AP1S1 PLOD1 GZMM PDSS1 FDPS TAS1R1 PNLIP HSPD1 STOM PES1 PDCL3 TRIM10 TKT FBLIM1 TRIM26 PPP1R8 CRYZ SAR1B RBBP9 TRIM15 GGPS1 TSKU CPEB1
NME3 PPP1R14A SH3TC2 CNTN3 ACE2 CCDC62 NME4 PPA1 GLUL G6PD BLVRB SIX2 CFAP410 PGLS FEN1 EGLN2 GSR ZNF77 RPS18P12 NCF4 SERPINA6 RPS18 MTO1 IL4I1 VTA1
ZNF79 SLC26A6 NADK CPLX1 ADH1A ATP5IF1 LHB CHL1 SCX MSH2 ADAMTS2 SLC27A1 ACKR5 RPS2 PYGB PYGL PYGM ALB

Set: thylakoid membrane
The pigmented membrane of any thylakoid. (Gene Ontology, GO_0042651)
